ppox
Homo sapiens, Harmonizome dataset GeneRIF Biological Term Annotations

protoporphyrinogen oxidase. This gene encodes the penultimate enzyme of heme biosynthesis, which catalyzes the 6-electron oxidation of protoporphyrinogen IX to form protoporphyrin IX. Mutations in this gene cause variegate porphyria, an autosomal dominant disorder of heme metabolism resulting from a deficiency in protoporphyrinogen oxidase, an enzyme located on the inner mitochondrial membrane. Alternatively spliced transcript variants encoding the same protein have been identified. [provided by RefSeq, Jul 2008] (NCBI Entrez Gene Database, 5498)

Set type: biological term
Association: gene-biological term associations from literature-supported statements describing functions of genes
Measurement: association by literature curation

Genes (2):
GATA1 PPOX
